Transcription factor: SMAD4 (SMAD family member 4)
Species: Homo sapiens
Database: ChEA3 tissue library, endocrine glands
Content: genes co-expressed with the factor in samples of this tissue

Co-expressed genes (300):
HIPK3, BLTP1, ZFYVE9, UBR3, DMXL1, TMEM245, MON2, LIFR, PARM1, USP34, PPP6R3, ZBTB20, SETBP1, AC006994.1, NFIA, SCAF11, MPDZ, TASOR, VPS13D, RAPH1, ARID1B, FER, ARHGEF12, CAPN7, ATP8A1,
ABLIM1, RBL2, IRS1, AP000857.2, MED13L, FBXL3, SESN3, HECTD1, ZNF148, PCMTD1, POLI, KLF9, TFCP2L1, TRIM2, CLIP4, NR3C2, SETX, RANBP2, MAP3K2, LPGAT1, AC069063.2, ZDHHC2, PIAS1, RP11-289A15.1, PATJ,
WDFY3, ATXN1, CHD6, DOCK1, TBL1XR1, AFF1, SLC44A1, ZYG11B, PIK3C2A, GFPT1, USP9X, PIKFYVE, BCL2, MRTFB, VPS13C, TMTC2, PJA2, ZNF516, ARFGEF2, ZNF507, CCNL2P1, HECTD4, ADGRL2, CLASP2, NEBL,
SASH1, PIK3R4, PTPRG, CPLANE1, ZDHHC21, RP11-95P9.1, SZT2, GLUL, MYO9A, DOCK5, FAT4, SH3BGRL2, CLN5, ATRN, TBC1D5, PTPRS, AC005588.2, TIMP3, AXIN2, TENM4, GPR135, LRP6, RALGAPA1, CCDC85A, FCHO2,
SH3D19, TNS1, DENND4C, RALGAPA2, NF1, BIRC6, AC124312.1, VPS13A, KLF13, PCM1, ABTB3, AC003989.4, ZBTB44, RP11-677M14.6, NR2C2, PTPN9, SLC26A7, RELCH, DICER1, PPP4R3B, FKBP5, KDM4C, EPS15, IL6ST, MTR,
BMPR1A, ZXDC, ADD3, GOLGB1, DDX17, FYCO1, UTRN, PIK3R1, PWWP3B, CTC-325H20.7, FBXO15, IGIP, TMT1A, HUWE1, MAGI1, VWA8, GALNT17, SPG11, PHKBP2, ZNF41, YBX1P3, TRAPPC10, LIMCH1, RPS26P21, RNF38,
EPB41L5, APPL1, HSD17B4, EIF4B, CDK13, RREB1, SNTB2, CYBRD1, SMAD6, AC117947.1, HINT2P1, LRIG1, CFLAR, SNED1, STARD13, WDR7, FBXO21, FBXO25, DNAJC10, STAM2, SPTBN1, CREBBP, SYNE2, AKAP11, ADGRA3,
DDX10P1, RAPGEF2, DENND1B, SHPRH, DYRK1A, SPECC1L, NPNT, CTNND1, TMEM168, SPTLC3, KDM4B, GLIS3, IRS4, HIPK1, RP11-629O1.3, CABIN1, SMAD2, ARHGAP31, NFXL1, KIAA1671, KIAA0825, RBM47, TCF20, CLASP1, TMEM123,
RPL12P20, FAM8A1, RP11-1007J8.1, WBP1L, LONRF1, FNDC3A, PUM2, MTND1P21, ARB2A, FAM204CP, FOCAD, DENND11, PLSCR4, SNX19, SACK1B, ACADL, RP11-114N19.5, NBR1, CEP350, ATP8B1, KRT19P2, LIN7A, RP13-36G14.3, PRMT3, RP11-647O20.1,
AC007000.10, ARAP2, ZZEF1, RP11-476C8.2, SLC4A4, PTPN13, HMGN1P12, ARHGEF5, PPM1L, SLC20A2, GTF2I, PBX1, PPP2R5A, MBTPS1, SORT1, TRAK1, LRGUK, N4BP2, RP11-115P21.1, RP11-958N24.1, MYCBP2, ATP1B1P1, BMP8A, FBXO42, RP4-809F4.1,
ADAM32, DDHD1, RP11-351O1.4, PHB1P6, ERCC6, PDS5A, LRP2, SLC5A3, PDCD6IP, HTT, AHCYL2, PTPN4, AC019070.1, LRP1B, STAT3, ZMYM2, KIF13A, RP11-403I13.10, AKAP13, CYP51A1P3, ALKBH5, AC003989.3, TRMT9B, SLA, PI4K2B,
SOS1, PLA2R1, IGF1, NCOR1, COL4A5, THADA, TXNDC11, WWOX, CNOT1, DEUP1, RP3-340B19.5, PELI2, SEL1L, SNRPGP18, APBB2, MAB21L2, OR2AO1P, TMPRSS11CP, GRHL2, SLMAP, PRSS48, ODAD2P1, TOP2B, FCGBP, AFDN
